Sphingolipid de novo biosynthesis
Rattus norvegicus, Reactome, Enrichment Map gene sets

Identifier: R-RNO-1660661.1
Note: members projected from human orthologs

Genes (26):
Abcc1, Abcg2, Cers2, Cers3, Cers4, Cers5, Cers6, Cyb5b, Degs1, Degs2, Fa2h, Kdsr, Mfsd2b, Ormdl1, Ormdl2, Ormdl3, Samd8, Sgms1, Sgms2, Sphk1, Sphk2, Spns2, Sptlc1, Sptlc2, Sptlc3,
Sptssa
